Organism: Homo sapiens
Source: Enrichr library BioPlanet 2019
Set type: genes taking part in a curated pathway
Resource: https://tripod.nih.gov/bioplanet/

Genes (151):
PSMD14, PSMD4, PLCG1, PSMD11, PSMD9, THEM4, HRAS, FYN, ITPR2, PSMD8, RELA, CREB1, PSMD5, IGLC1, AKT1, IGLC6, PSMA3, PSMA6, BTRC, IKBKG, PSMD6, CDKN1A, PSMB10, PIK3CD, MAPKAP1,
CD79B, PSMA4, MDM2, PSME1, CDKN1B, IGLV1-51, CALM1, ITPR3, PSMA7, LYN, PSMD3, GSK3A, STIM1, MLST8, PSMA5, PSMB9, IGKV4-1, IGKV3-15, PSMB8, CD19, PIK3R1, PSMC4, BLNK, PSMC1, BCL10,
AKT1S1, PSMC5, PSMB7, IGLC3, MTOR, IGLC7, PSMB11, PSMF1, TSC2, CD79A, PSMD1, PRKCB, AKT3, ITPR1, IGHM, PSMD2, BTK, IGHV1-46, MALT1, BAD, IGHV7-81, PSMB6, PIK3AP1, AKT2, RASGRP1,
PSMD10, FOXO3, CHUK, IGLC2, PSMB4, IGHV3-23, PSMC6, KRAS, PSMA2, RPS27A, NCK1, CBLB, IGKV3-11, TRIB3, SYK, REL, UBB, PSMD12, CASP9, PSMC2, NFKBIB, CBL, SH3KBP1, FBXW11, PDPK1,
IGKV3-20, UBC, CARD11, IGLV7-43, PHLPP1, SKP1, IGKV1-5, GSK3B, PSMB2, FOXO4, PSME2, DAPP1, TRPC1, PTEN, IGKV1D-16, PSMA1, PLCG2, PSMB5, RASGRP3, IGKV1-39, IGHD, CUL1, ORAI1, PSMC3, PSMA8,
VAV1, FOXO1, PSMB1, UBA52, IGKV5-2, PSMB3, MAP3K7, NR4A1, IGKV3-7, RPS6KB2, IGKC, PSMD7, GRB2, RICTOR, BLK, PSME4, PSME3, IKBKB, NFKBIA, SOS1, IGKV2-30, NFKB1, SHC1, NFKBIE, PSMD13,
NRAS

Gene set: Signaling by the B cell receptor (BCR)
